Organism: Mus musculus
Source: miEAA, GO Annotations indirect mature

microRNAs (22):
- mmu-miR-1198-5p
- mmu-miR-1187
- mmu-miR-99b-5p
- mmu-miR-329-3p
- mmu-miR-129-5p
- mmu-miR-297a-5p
- mmu-miR-298-5p
- mmu-miR-466l-5p
- mmu-miR-466k
- mmu-miR-297b-5p
- mmu-miR-100-5p
- mmu-miR-675-3p
- mmu-miR-466p-5p
- mmu-miR-466a-5p
- mmu-miR-362-3p
- mmu-miR-466d-5p
- mmu-miR-511-3p
- mmu-miR-466e-5p
- mmu-miR-377-3p
- mmu-miR-466i-5p
- mmu-miR-297c-5p
- mmu-miR-99a-5p

microRNA set: vitamin D binding (GO:0005499)
